GO term: dendritic cell homeostasis
Species: Sus scrofa
Database: Gene Ontology annotations
Description: The process of regulating the proliferation and elimination of dendritic cells such that the total number of dendritic cells within a whole or part of an organism is stable over time in the absence of an outside stimulus.
Identifier: GO:0036145
Parent terms: is a leukocyte homeostasis
Aspect: biological process
Evidence codes: IEA electronic annotation

Genes annotated directly (1):
- GPR183 (G protein-coupled receptor 183): involved in, IEA
